Organism: Caenorhabditis elegans
Source: WormEnrichr library GO Biological Process 2018
Set type: genes annotated to a Gene Ontology biological process

Genes (32):
F56F11.4, uggt-2, ufd-2, npl-4.2, rnf-121, F44B9.5, hsp-4, stc-1, npp-20, ufd-1, rpt-3, sgt-1, rpt-5, vms-1, uggt-1, hsp-3, ubc-14, cdc-48.1, sel-11, sel-1, marc-6, rpt-6, C10G11.8, cdc-48.2, png-1,
rnf-5, rpt-2, rpt-4, C18B12.4, rpt-1, ubc-26, der-2

Gene set: ERAD pathway (GO:0036503)
